# tracheal stenosis

Organism: Homo sapiens
Source: Alliance of Genome Resources disease annotations
Evidence codes: IAGP association of genotype and phenotype; IEA electronic annotation

A pathological narrowing of the TRACHEA.

Associated genes (2):
- TGFB1 (transforming growth factor beta 1): implicated, IAGP PMID:20172396
- DRD1 (dopamine receptor D1): marker via orthology, IEA based on Drd1 (Rno)

Further genes annotated to more specific terms (1):
- MIMS1 (mitochondrial inner membrane structural 1)

Identifier: DOID:3227
Synonyms: stenosis of trachea; Tracheal Stenoses
Parent terms: is a tracheal disease
Child terms with annotated genes: spondyloepimetaphyseal dysplasia with tracheal stenosis and ectodermal dysplasia (1)
